GXYLT2
Homo sapiens, miEAA, miRTarBase mature

microRNAs (117):
hsa-miR-545-5p hsa-miR-383-3p hsa-miR-1281 hsa-miR-6825-5p hsa-miR-4722-3p hsa-miR-4763-3p hsa-miR-940 hsa-miR-6132 hsa-miR-1179 hsa-miR-449b-5p hsa-miR-3614-5p hsa-miR-665 hsa-miR-122-3p hsa-miR-4447 hsa-miR-4784 hsa-miR-8089 hsa-miR-6516-5p hsa-miR-6808-5p hsa-miR-34b-3p hsa-miR-4768-3p hsa-miR-6511a-5p hsa-miR-1303 hsa-miR-6884-5p hsa-miR-3929 hsa-miR-4306
hsa-miR-1343-5p hsa-miR-4302 hsa-miR-302d-5p hsa-miR-6499-3p hsa-miR-146a-5p hsa-miR-21-5p hsa-miR-6867-5p hsa-miR-7160-5p hsa-miR-1910-3p hsa-miR-302b-5p hsa-miR-34b-5p hsa-miR-5690 hsa-miR-558 hsa-miR-586 hsa-miR-4667-5p hsa-miR-511-3p hsa-miR-633 hsa-miR-6763-5p hsa-miR-4700-5p hsa-miR-2682-5p hsa-miR-3714 hsa-miR-455-3p hsa-miR-577 hsa-miR-3160-3p hsa-miR-4279
hsa-miR-605-5p hsa-miR-4455 hsa-miR-765 hsa-miR-7110-5p hsa-miR-6134 hsa-miR-6836-5p hsa-miR-6851-5p hsa-miR-185-5p hsa-miR-939-5p hsa-miR-34c-5p hsa-miR-567 hsa-miR-33a-3p hsa-miR-6803-5p hsa-miR-485-5p hsa-miR-449a hsa-miR-34a-5p hsa-miR-92a-2-5p hsa-miR-6735-5p hsa-miR-7843-5p hsa-miR-4436b-3p hsa-miR-6727-3p hsa-miR-6752-5p hsa-miR-4472 hsa-miR-6842-5p hsa-miR-1288-5p
hsa-miR-4311 hsa-miR-1207-5p hsa-miR-6835-5p hsa-miR-574-5p hsa-miR-6751-5p hsa-miR-4478 hsa-miR-3689d hsa-miR-6879-5p hsa-miR-4722-5p hsa-miR-6500-3p hsa-miR-1976 hsa-miR-516b-5p hsa-miR-223-5p hsa-miR-3175 hsa-miR-3121-3p hsa-miR-3150a-3p hsa-miR-6893-5p hsa-miR-7977 hsa-miR-4487 hsa-miR-5006-5p hsa-miR-3150b-3p hsa-miR-4693-3p hsa-miR-6778-3p hsa-miR-3925-5p hsa-miR-203a-3p
hsa-miR-6840-3p hsa-miR-146b-5p hsa-miR-1247-3p hsa-miR-4632-5p hsa-miR-548an hsa-miR-2278 hsa-miR-101-5p hsa-miR-4644 hsa-miR-3924 hsa-miR-4649-3p hsa-miR-5586-3p hsa-miR-449c-5p hsa-miR-6721-5p hsa-miR-7153-5p hsa-miR-1827 hsa-miR-6747-3p hsa-miR-297
